Transcription factor: ZNF419 (zinc finger protein 419)
Species: Homo sapiens
Database: ChEA3 tissue library, circulatory
Content: genes co-expressed with the factor in samples of this tissue

Co-expressed genes (300):
SHISAL2A, UBE2W, GOLM2, ZNF397, S1PR2, ZNF527, TCEANC, ZNF674, DNAL1, LRAT, PSG2, RIPOR2, GDPGP1, PARD6B, ZNF26, USP8, ZC3H8, KCNJ15, GON4L, RP11-762H8.2, NANOG, BTBD7P1, FAM227A, ZNF773, CYP4F8,
SLC25A37, ZNG1C, TOGARAM2, HYKK, WDR31, SLC35E3, ZNF568, RAD54L2, NEUROD2, METTL21A, NDUFV3, NPFFR1, MSX1, NUGGC, KLHL33, NPM1P40, ATXN3, SCAND2P, CD47, PGBD4, KCNA7, ZNF891, RP11-38O23.4, YIPF4, C3orf70,
CA5A, KIN, ZNF665, KIR3DX1, EML6, SUZ12P1, ZNF570, PIAS2, RNF168, CXCL14, ZNF7, ZNF234, HSPBAP1, DNASE1, NCALD, FBXL18, ZNF121, TTC39B, FBXO27, ZNF383, AP003068.18, MCF2L2, RO60, ZNF829, GPLD1,
SAG, MDM4, NCMAP, FLVCR1, GPR83, FOXP1, HLA-DQA1, ME2, MARVELD2, FBXO48, ZNF566, ATAD3C, AC156455.2, CATSPERG, SLC13A5, RP11-44M6.3, GDAP2, E2F5, RP11-10O17.1, C5AR2, GIPR, CACNA1D, BMPR1B, RP11-648O15.1, COL10A1,
SEC14L6, CNOT2, SLC30A4, LCN15, CLIP1, LRRC74B, WFDC1, GPR85, EXOSC6, PLCE1, ZNF440, CATSPER2, TSPAN19, SEPTIN14, RP11-307A17.2, CFAP68, THAP5, RP11-169L17.3, FBXL20, ZNG1A, ERBB3, SLC14A2, SRGAP1, RP11-111M22.2, TYW5,
SH2D3A, RP11-462B18.1, ZNF713, BTBD9, GYG2P1, SHOX, CROCCP3, FAM184B, FRRS1L, FER1L5, CTC-281F24.3, CYP3A5, C15orf40, OPRD1, UPB1, FAM106A, HNRNPA1P54, PDZD8, CARF, ADCY2, SLC24A4, ZC3H12D, ZNF439, TNFSF13B, RNASEH2B,
THAP6, ZNF382, PDE11A, PIK3C3, ZNF396, PTAFR, RSKR, UQCRHL, CEP43, RRP15, SLC27A5, SRGAP3, DHFR2, ZNF605, GANC, UGT1A1, PLXDC1, C8orf44, MTX3, KRABD5, DENND2C, ZNF844, CA5B, KIF6, ARIH1,
ZNF621, ZNF556, PDE6A, ZNF101, AC010287.1, ZNF493, HACE1, NAPG, CCR4, ZNF540, RP11-74M13.4, TRIM38, ZNF788P, ZNF224, NHLRC3, LGI1, MAP3K13, RP11-231P20.2, GMFB, SLC25A16, STXBP4, CDC20B, RNF24, LRRC19, SLC35A3,
TRAPPC2, PLA2G2D, MYO18A, LRRK1, SLC4A5, HSPA4, ZBTB8B, CSMD3, ALG14, MEIOC, PSD4, HCAR1, DMAC2L, RP5-1198O20.5, CHST12, WHAMMP3, A1BG, EPS15, NIBAN3, RC3H1, CFAP92, INTS6, C2orf81, RNFT2, TPH1,
ASPA, ZNF660, AVIL, SCIN, ZNF320, SSTR2, SPIB, SLC30A2, UBE3D, INPP5B, GPR155, S100PBP, CHRNA7, ZNF826P, AKAP10, GK5, ANKS4B, ZNF969P, GPM6A, ADGRD2, PLA2G12A, PLEKHA3, DLEU1, TLCD2, CCDC30,
MMS22L, ZNF273, CHDH, TFAP4, PTGES3L, ZNF555, ZFP82, METTL6, CA13, RASSF6, NABP1, RSPH3, SNX27, RPS6KA5, MTCO2P8, HEPACAM, ZNF774, ONECUT3, LILRA2, HYCC1, PPARA, ADGRF1, GSTO2, ZBTB25, LMOD3,
ZNF66, CEP57L1, DNAJC24, ZNF490, CEP44, CD209, ETFBKMT, WDR93, TMEM67, TRIM72, AVL9, PTBP2, NAALADL2, AMY2B, ZNF385D, DISP2, ASB3, FAM120C, TRIM13, DTD2, RHD, TCEANC2, PEX13, PDE1B, SDK2
